# Activation of NF-kappaB in B cells

Organism: Homo sapiens
Source: Harmonizome dataset Reactome Pathways 2024
Set type: pathway
Association: protein-pathway associations from curated pathways
Measurement: association by literature curation

Genes (54):
ADRM1 BCL10 BTRC CARD11 CHUK CUL1 FBXW11 IKBKB IKBKG MALT1 MAP3K7 NFKB1 NFKBIA NFKBIB NFKBIE PRKCB PSMA1 PSMA2 PSMA3 PSMA4 PSMA5 PSMA6 PSMA7 PSMB1 PSMB2
PSMB3 PSMB4 PSMB5 PSMB6 PSMB7 PSMC1 PSMC2 PSMC3 PSMC4 PSMC5 PSMC6 PSMD1 PSMD11 PSMD12 PSMD13 PSMD14 PSMD2 PSMD3 PSMD6 PSMD7 PSMD8 REL RELA RPS27A SEM1
SKP1 UBA52 UBB UBC

Link: https://reactome.org/PathwayBrowser/#/R-HSA-1169091
